GO term: potassium ion export across plasma membrane
Species: Xenopus tropicalis
Database: Gene Ontology annotations
Description: The directed movement of potassium ions from inside of a cell, across the plasma membrane and into the extracellular region.
Identifier: GO:0097623
Synonyms: potassium export across plasma membrane; potassium ion export from cell
Parent terms: is a potassium ion transmembrane transport; is a export across plasma membrane
Aspect: biological process
Evidence codes: IBA biological aspect of ancestor

Genes annotated directly (2):
- kcne1 (potassium channel, voltage gated subfamily E regulatory beta subunit 1): involved in, IBA
- kcnd3 (potassium channel, voltage gated Shal related subfamily D, member 3): involved in, IBA
